Organism: Homo sapiens
Source: Enrichr library DisGeNET
Set type: genes associated with a disease
Resource: https://www.disgenet.org

Genes (24):
ADAM17, CAMP, CCL2, DEFB104A, DEFB104B, DEFB4A, DEFB4B, EGF, HIF1A, HSPA4, HSPB1, HSPB2, HSPB3, LEP, LOC107984148, LOX, MMP9, NTS, OXA1L, SERPINH1, TIMP1, TIMP3, TLR4, VEGFA

Gene list: Diabetic foot ulcer
